Factor: gt (giant)
Species: Drosophila melanogaster
Database: ChIP-Atlas target genes
Method: ChIP-seq peaks within 1 kb of the transcription start site, averaged over public experiments; at most 1,000 genes are listed

Genes ranked by mean peak score (1000):
retn, CG13712, CheA84a, Pepck2, CG2162, Nhe2, CG46307, kni, wntD, spri, RpLP0-like, 14-3-3zeta, CG2201, sbb, ORY, CG44838, CREG, RhoGEF3, side-V, Pgk, CG16815, bin3, mute, Ufm1, CG6574,
Ppa, zen, CG12420, Xrp1, CG31710, pnr, CG31522, CG44439, CG9331, dpr4, uif, heph, bbg, amos, CG13653, orion, ago, CG8034, CG5888, bnk, how, Abcd3, tea, CG1513, hth,
CG12986, sprt, CG6329, Svil, CG5916, Mic26-27, Nepl7, cnc, CG34224, HmgD, CG30403, blw, Tollo, BobA, CG12679, Ac78C, tsg, Hdc, CG7120, qless, mRpL32, cic, mRpS24, Apc2, Ctr9,
Nt5a, RpS30, ctrip, tup, Gnpnat, ovo, CG42260, PsGEF, CG2017, dan, Letm1, Ir60b, dlt, alpha-Spec, Cdc37, milt, trbl, twi, tmod, CG5194, chn, esg, sc, nullo, Mnn1,
CG13713, CG16813, Nrt, shn, Mccc2, sim, lok, Sgsh, CG17141, Pino, RhoGAPp190, bard, CG43394, CG42763, grh, CG34214, aos, CG12702, elgi, CG18540, jing, CG14506, Edg78E, CG43702, CG9427,
smal, Acat1, CAH7, Hibch, Atg4b, pds5, Mppe, CG2059, CG1677, CG13217, colt, HINT1, egr, SNCF, CG14111, gprs, Alk, lobo, lab, bou, Smg5, larp, CG13921, Dhc62B, yata,
P5CDh1, ATPsyngamma, CG1324, geko, sisA, mtd, Ect3, Pdk1, pros, CG13716, RpL40, CG3702, CG3894, CG12848, Act5C, pyd, Coq7, CG33262, shd, scyl, Tim17b2, Ance, pyr, Pzl, His3.3B,
Egfr, CG14478, CG13711, tld, ftz, ATPsynC, tll, blot, rt, CG7271, CG18063, Zmynd10, cad, CG1835, GalT1, RpL13, Dref, Pex19, zip, uzip, CG43131, Src64B, PolrMT, CG14339, sdt,
gdl-ORF39, gdl, Z600, CG7841, MFS14, Nin, CenG1A, wech, brat, BNIP3, SdhAL, CG43321, CG14926, vri, ush, sky, CG43739, Ptp4E, CycE, His2B:CG33908, His2B:CG33906, His2B:CG33900, His2B:CG33888, His2B:CG33886, His2B:CG33884,
His2B:CG33882, His2B:CG33880, His2B:CG33878, His2B:CG33870, His2A:CG33865, His2A:CG33862, His2A:CG33850, His2A:CG33847, His2A:CG33844, His2A:CG33841, His2A:CG33838, His2A:CG33835, His2A:CG33832, stet, His4:CG33909, His4:CG33905, His4:CG33903, His4:CG33901, His4:CG33889, His4:CG33887, His4:CG33885, His4:CG33883, His4:CG31611, His2B:CG33910, His2B:CG33902,
Abd-B, Lk6, CG30089, Corp, sfl, Vps8, His4:CG33881, His4:CG33879, His4:CG33877, CG15482, His2B:CG17949, ssp3, CG32037, Roe1, Nadk1b, p115, ND-MNLL, CG45089, Alh, insv, Elba2, Sry-alpha, His2B:CG33868, His2B:CG33876, His2B:CG33874,
His2B:CG33872, Fmr1, rib, COX7AL2, CG14185, tefu, Hsc70-4, CG17078, His2A:CG33829, His2A:CG33826, His2A:CG33823, His2A:CG33820, His2A:CG33817, His2A:CG33814, His2A:CG33808, His2A:CG31618, ASPP, ebd2, IFT46, porin, hydra, SmydA-3, tal-AA, tal-3A, tal-2A,
tal-1A, CG3638, Psc, His4:CG33899, His4:CG33897, His4:CG33895, His4:CG33893, His4:CG33891, His2B:CG33904, His2B:CG33898, His2B:CG33896, His2B:CG33894, His2B:CG33892, His2B:CG33890, CG12581, tun, gt, SecCl, Mabi, CG31635, Tomosyn, spo, mnd, Dbct, CG15027,
Ir68a, His2A:CG33859, His2A:CG33856, His2A:CG33853, CG13428, Sema1b, sas, bnb, Glut4EF, Rab10, His3:CG33830, His3:CG33827, His3:CG33824, His3:CG33821, His3:CG33818, CG17068, His3:CG33866, His3:CG33863, His3:CG33860, His3:CG33857, His3:CG33854, His3:CG33851, His3:CG33848, His3:CG33845, His3:CG33842,
His3:CG33839, His3:CG33836, His3:CG33833, His3:CG33815, His3:CG33812, His3:CG33809, His3:CG33806, His3:CG33803, His3:CG31613, CG15382, EcR, Dph1, Pex1, CG12910, pbl, Syx1A, CG8281, S, CG1958, CG12496, CG33293, zfh1, siz, Hmbs, Kmn2,
CG2698, CG2211, gro, Rala, lost, hts, Hsp22, CG4456, gish, CG15429, Cyp1, CG13454, CG11357, ocm, nkd, toc, cas, scny, oc, Ppat-Dpck, slam, Vha55, Snx3, E2f1, mas,
CG8668, Lamtor2, CG30120, CG12375, Egfrap, cnn, Golgin97, CG14427, sick, mip40, Tab2, CG34452, sesB, bowl, Atx-1, betaTub56D, CG6424, sba, dia, Rhau, CG31141, CG12054, CG32813, cyst, Tep4,
Echs1, CycT, CG16986, CG16985, CG12182, vnd, SteXh:CG42398, pnut, His4:CG33869, pcs, Rtca, CG4199, Mcr, Brd, chk, CG45092, sta, inc, Ref2, PIG-C, Dpm2, CG12016, yellow-e3, tutl, CG11601,
CG43736, Bsg, PAN3, dimm, Ifrd1, CycA, CG34386, His4:CG33875, His4:CG33873, His4:CG33871, Fbxl7, lilli, Akap200, psq, Taf4, Zip71B, Fer2LCH, Fer1HCH, aqz, NetB, CG9386, BckdhA, Zmynd8, CG42851, DIP-alpha,
Rab5, CG30015, Axud1, Sin3A, kmr, Pmi, PGRP-LD, Myt1, Imp, CG4702, fmt, E(spl)m5-HLH, CG9853, CG8960, CG2617, CG43072, comm2, fog, zen2, CG7987, CG44094, CG30323, CG18265, Gyc76C, CG42637,
ed, Ubi-p63E, spi, rdx, Lgr4, CG43102, CG13506, Or88a, Karybeta3, CG12402, sna, Art2, Mbs, wake, Notum, Pof, CG4806, CG33228, wg, snsl, ref(2)P, l(2)gl, Ak1, CngA, CG33298,
CG2218, CG15533, Pss, Nubp2, pan, CG13465, CG14797, dac, p120ctn, mRNA-cap, NetA, I-2, l(3)87Df, fs(1)h, CG46280, CG13427, mgl, sstn, jar, Rep, Plp, Oseg6, Miga, GlyRS, Drep2,
CG44774, CG1440, lola, nuf, AdamTS-A, spn-F, scw, kuk, CG1750, CG46315, rdgBbeta, lin-28, goe, eIF2beta, disco-r, beta-Spec, PMCA, Npc1a, Edem2, CG16974, mamo, alpha-Man-Ia, CG2909, fax, btsz,
Ubc6, beat-IIb, Mtpalpha, Gbs-76A, CG8773, pkm, ITP, Cyp4g15, Dsp1, Rtnl1, mEFTu1, crc, HUWE1, CG8180, vex, Atf-2, sgg, CG32369, melt, FoxL1, Dad1, CG13384, brwl, CG11050, Dbx,
wnd, slgA, Usp5, TwdlB, PyK, Nedd4, Moe, Hers, Ggt-1, DCP2, Polr3F, CG3548, BtbVII, ATPsynF, CG11018, srp, Mapmodulin, ph-p, CG12115, CG12057, mRpL2, Tom, FoxK, dpy, waw,
mav, bbx, RpL39, RpL12, Cpr, CG44038, run, nocte, elav, CG2889, E(spl)m7-HLH, phtm, ogre, l(3)neo38, eIF3f2, bur, Rph, Pif1B, Pif1A, Mcm10, IFT52, Gad1, GAPcenA, EndoG, ERR,
COX5B, CG8206, CG7182, CG6689, CG14989, CG11679, Atg18a, Aldh, dachs, VepD, Hr3, wb, scat, FucTB, CG12730, CG5810, ems, Wnt2, sli, px, Mvl, GCS1, CG1738, CG11756, NdufV3,
CG11362, HnRNP-K, eIF1, arr, RpL28, CG6051, Acp26Ab, scrib, exex, cyc, RpS5a, Chchd2, CG42674, CG3061, CG15909, AspRS-m, Ank, mRpL28, l(2)05714, btl, Sp1, CG9399, Cad87A, CG31211, CG12123,
slbo, SKIP, MESR3, raw, insb, fz4, TwdlM, Septin4, ND-42, Flo1, Fas3, Cchl, CG9003, CG5535, Orp8, CG34228, CG30466, ry, RpS11, Lmpt, drongo, pHCl-1, sog, Doa, CG33203,
wat, zfh2, tacc, sro, fand, cathD, Pdha, CG6191, CG45088, CD98hc, Btk, Asciz, Acsl, twin, cav, Tmep, CG11700, knon, Sema2a, atos, Zasp52, HmgZ, Ac3, olf413, eIF4A,
Pkn, N, tyn, dunk, Tsp96F, SppL, Pka-R1, Gmap, CG6180, CG3618, CG15484, Dp, Cyp317a1, mirr, GstS1, Gpdh1, stck, opa, mRpL17, Vdup1, Tudor-SN, Su(z)12, Pfdn6, Obp51a, Nf1,
ND-15, Gp150, Cnot4, Idh3g, CG4743, CG42238, Pus10, CG3436, CG34263, CG33946, CG11275, Rac2, CG11523, CG10283, ND-20L, ato, Ptr, wun2, kek4, clu, sm, flfl, capt, Lgr1, Gyf,
CG6244, CG42326, CG3719, CG15876, cue, Psa, D2hgdh, CG43351, Scr, Rab32, CG43725, Stacl, Rgl, Or22a, Nlg4, CG30472, wap, sv, su(f), lolal, jigr1, isoQC, foxo, disp, bab1,
alpha-Man-IIb, Usp2, Pdp1, Idh, Hmt-1, Hk, Frq2, ECSIT, Dys, CG5969, CG5214, CG32428, CG17734, CG17162, CG1572, CG15236, nw, Cyt-c-p, halo, CG18132, klg, Gli, CG9168, CG43814, CG14325,
mfrn, Pdcd4, Gp93, CG32625, CG31253, CG31131, CG17544, CG11655, Best2, msopa, chif, CG46281, for, luna, CG13894, mthl5, CG42733, toy, fry, ckn, ash1, Taf6, Poxm, Kah, Cisd2,
CG9281, CG5346, CG16717, CG15601, CG15394, CG14907, Brd8, Kap-alpha1, CG14104, sktl, kay, insc, GstD11, CG10035, pnt, l(1)sc, Prosbeta2R1, PolE1, Chc, CG42671, veil, phyl, shot, mRpS11, ac,
Ns1, ND-B14.7, Idh3a, CoRest, CG4849, CG4565, ClpX, ced-6, tkv, Skp2, CG6280, CG31523, CG1103, Fas1, Diap1, Ccdc114, eve, mbc, Nup98-96, CG33783, stwl, spoon, dpn, Trf4-1, Rcd2,
Men-b, InR, Hydr1, COX4, CG9921, CG3919, CG3430, CG13775, CG11123, mib1, drm, Tm1, CG45218, lbe, E(spl)m4-BFM, hb, Raf, p38c, Slimp, CG8929, CG43322, zyd, vsg, mbt, ebd1,
Sfxn1-3, SH3PX1, Haspin, CG7963, CG4627, CG3815, CG16959, CG15892, CG15891, CG12708, AQP, Abca3, Ugt36A1, Sema1a, Pde8, Hr39, CG9815, CG2750, CG11409, CG8026, CG45085, Surf4, Mhcl, His1:CG33813, His1:CG31617,
CG31301, Akt, put, mud, His4r, CG34375, Hph, Fur1, ss, nAChRbeta2, magu, kst, dom, Usp10, Tpc1, Schip1, Rlb1, Ras85D, PNPase, Nost, LRP1, Jupiter, Gprk2, Der-1, CkIIbeta
